Curated Gene Ontology annotations of one organism
Evidence codes: EXP inferred from experiment

extracellular region (cellular component, GO:0005576)
- P31984 (Disintegrin molossin): located in, EXP PMID:8419314

Organism: Crotalus molossus molossus
